Organism: Mus musculus
Source: Gene Ontology annotations
Aspect: molecular function
Evidence codes: IEA electronic annotation; ISO sequence orthology; ISS sequence or structural similarity

Genes annotated directly (3):
- Dpep1 (dipeptidase 1): enables, ISS; IEA; ISO
- Prmt3 (protein arginine N-methyltransferase 3): enables, ISO
- Alb (albumin): enables, ISO

Genes annotated directly: enables, IEA; ISO (5):
- Mthfr (methylenetetrahydrofolate reductase)
- Cbs (cystathionine beta-synthase)
- Nox4 (NADPH oxidase 4)
- Mmut (methylmalonyl-Coenzyme A mutase)
- Cps1 (carbamoyl-phosphate synthetase 1)

Further genes annotated to more specific terms (110):
- Adgrb1 (adhesion G protein-coupled receptor B1)
- Adgrg1 (adhesion G protein-coupled receptor G1)
- Anxa1 (annexin A1)
- Anxa10 (annexin A10)
- Anxa11 (annexin A11)
- Anxa13 (annexin A13)
- Anxa2 (annexin A2)
- Anxa3 (annexin A3)
- Anxa4 (annexin A4)
- Anxa5 (annexin A5)
- Anxa6 (annexin A6)
- Anxa7 (annexin A7)
- Anxa8 (annexin A8)
- Anxa9 (annexin A9)
- Appl1 (adaptor protein, phosphotyrosine interaction, PH domain and leucine zipper containing 1)
- Appl2 (adaptor protein, phosphotyrosine interaction, PH domain and leucine zipper containing 2)
- Asap1 (ArfGAP with SH3 domain, ankyrin repeat and PH domain1)
- Axl (AXL receptor tyrosine kinase)
- C1qa (complement component 1, q subcomponent, alpha polypeptide)
- C1qb (complement component 1, q subcomponent, beta polypeptide)
- C1qc (complement component 1, q subcomponent, C chain)
- Cavin2 (caveolae associated 2)
- Cd300a (CD300A molecule)
- Cd300lf (CD300 molecule like family member F)
- Cidec (cell death-inducing DFFA-like effector c)
- Cpne1 (copine I)
- Cpne6 (copine VI)
- Dhfr (dihydrofolate reductase)
- Dmgdh (dimethylglycine dehydrogenase precursor)
- Fasn (fatty acid synthase)
- Fcho2 (FCH domain only 2)
- Folr1 (folate receptor alpha)
- Folr2 (folate receptor beta)
- Ftcd (formiminotransferase cyclodeaminase)
- Gap43 (growth associated protein 43)
- Gas6 (growth arrest specific 6)
- Gnmt (glycine N-methyltransferase)
- Gpr143 (G protein-coupled receptor 143)
- Gramd1b (GRAM domain containing 1B)
- Gsdma (gasdermin A)
- Gsdma2 (gasdermin A2)
- Gsdma3 (gasdermin A3)
- Gsdmc (gasdermin C)
- Gsdmc2 (gasdermin C2)
- Gsdmc3 (gasdermin C3)
- Gsdmc4 (gasdermin C4)
- Gsdmd (gasdermin D)
- Gsr (glutathione reductase)
- Gss (glutathione synthetase)
- Gsta1 (glutathione S-transferase, alpha 1 (Ya))
- Gsta2 (glutathione S-transferase, alpha 2 (Yc2))
- Gsta3 (glutathione S-transferase, alpha 3)
- Gsta5 (glutathione S-transferase alpha 5)
- Gstm1 (glutathione S-transferase, mu 1)
- Gstm2 (glutathione S-transferase, mu 2)
- Gstm3 (glutathione S-transferase, mu 3)
- Gstm4 (glutathione S-transferase, mu 4)
- Gstm5 (glutathione S-transferase, mu 5)
- Gstm6 (glutathione S-transferase, mu 6)
- Gstm7 (glutathione S-transferase, mu 7)
- Havcr1 (hepatitis A virus cellular receptor 1)
- Hmgb1 (high mobility group box 1)
- Hspa8 (heat shock protein family A (Hsp70) member 8)
- Jph2 (junctophilin 2)
- Lancl1 (LanC (bacterial lantibiotic synthetase component C)-like 1)
- Ltc4s (leukotriene C4 synthase)
- Marcks (myristoylated alanine rich protein kinase C substrate)
- Mark1 (MAP/microtubule affinity regulating kinase 1)
- Mfge8 (milk fat globule EGF and factor V/VIII domain containing)
- Mgst1 (microsomal glutathione S-transferase 1)
- Mgst2 (microsomal glutathione S-transferase 2)
- Mmachc (methylmalonic aciduria cblC type, with homocystinuria)
- Mme (membrane metallo endopeptidase)
- Mthfs (5, 10-methenyltetrahydrofolate synthetase)
- Mthfsl (5, 10-methenyltetrahydrofolate synthetase-like)
- Mtr (5-methyltetrahydrofolate-homocysteine methyltransferase)
- Osbpl10 (oxysterol binding protein-like 10)
- Osbpl5 (oxysterol binding protein-like 5)
- Osbpl8 (oxysterol binding protein-like 8)
- Plcd1 (phospholipase C, delta 1)
- Plekhn1 (pleckstrin homology domain containing N1)
- Ptges (prostaglandin E synthase)
- Ptges2 (prostaglandin E synthase 2)
- Rpe65 (retinal pigment epithelium 65)
- Rs1 (retinoschisis (X-linked, juvenile) 1 (human))
- Sardh (sarcosine dehydrogenase)
- Scarb1 (scavenger receptor class B, member 1)
- Scarb2 (scavenger receptor class B, member 2)
- Slc19a1 (solute carrier family 19 (folate transporter), member 1)
- Smpd3 (sphingomyelin phosphodiesterase 3, neutral)
- Syt1 (synaptotagmin I)
- Syt10 (synaptotagmin X)
- Syt2 (synaptotagmin II)
- Syt3 (synaptotagmin III)
- Syt4 (synaptotagmin IV)
- Syt5 (synaptotagmin V)
- Syt6 (synaptotagmin VI)
- Syt7 (synaptotagmin VII)
- Syt9 (synaptotagmin IX)
- Sytl2 (synaptotagmin-like 2)
- Thbs1 (thrombospondin 1)
- Timd2 (T cell immunoglobulin and mucin domain containing 2)
- Timd4 (T cell immunoglobulin and mucin domain containing 4)
- Timd5 (T cell immunoglobulin and mucin domain containing 5)
- Timd6 (T cell immunoglobulin and mucin domain containing 6)
- Tln1 (talin 1)
- Trem2 (triggering receptor expressed on myeloid cells 2)
- Trim72 (tripartite motif-containing 72)
- Tyms (thymidylate synthase)
- Uros (uroporphyrinogen III synthase)

GO term: modified amino acid binding
Binding to a modified amino acid.
Identifier: GO:0072341
Synonyms: amino acid derivative binding
Parent terms: is a binding
Child terms with annotated genes: phosphatidylserine binding (75); folic acid binding (13); phosphopantetheine binding (1); glutathione binding (20); dihydrofolic acid binding (1); L-DOPA binding (1)
